Organism: Mus musculus
Source: MSigDB 2026.2.Mm, GO cellular component

Members (12):
Col1a1, Col3a1, Col27a1, Col5a1, Col11a1, Col24a1, Col1a2, Col5a3, Col5a2, Lum, Col2a1, Col11a2

Set: GOCC_FIBRILLAR_COLLAGEN_TRIMER
fibrillar collagen trimer
Exact source: GO:0005583
